lung connective tissue
Mus musculus, Alliance of Genome Resources curated wild-type expression

Identifier: EMAPA:35521
Parent terms: is a respiratory system connective tissue; part of lung
Aspect: anatomical structure

Genes expressed here (14):
- Grb2 (growth factor receptor bound protein 2): (TS27, RNA in situ) PMID:7689150
- Mrc2 (mannose receptor, C type 2): (TS27, immunohistochemistry) PMID:18639653; (TS28, immunohistochemistry) PMID:18639653
- Epas1 (endothelial PAS domain protein 1): (TS28, immunohistochemistry) PMID:15117738
- Pbx1 (pre B cell leukemia homeobox 1): (TS28, immunohistochemistry) PMID:11118899
- Tcf21 (transcription factor 21): (TS28, RNA in situ) PMID:9545521
- Cmklr1 (chemerin chemokine-like receptor 1): (TS28, RNA in situ) PMID:9144535
- Eln (elastin): (TS28, RNA in situ) PMID:9374392; (TS27, RNA in situ) PMID:9374392
- Pdgfra (platelet derived growth factor receptor, alpha polypeptide): (TS28, RNA in situ) PMID:9374392
- Retnla (resistin like alpha): (TS27, RNA in situ) PMID:15117738; (TS28, RNA in situ) PMID:15117738
- Timp2 (tissue inhibitor of metalloproteinase 2): (TS28, RNA in situ) PMID:9285822
- Chrdl1 (chordin-like 1): (TS28, RNA in situ) PMID:11401399
- Ptch1 (patched 1): (TS27, RNA in situ) PMID:9006067
- Des (desmin): (TS28, immunohistochemistry) PMID:9374392; (TS27, immunohistochemistry) PMID:9374392
- Sparcl1 (SPARC-like 1): (TS28, RNA in situ) PMID:9199668
